Organism: Homo sapiens
Source: Human Reference Atlas ASCT+B tables
Organ: allen brain
References: Siletti, Kimberly et al. 2022. "Transcriptomic diversity of cell types across the adult human brain." bioRxiv. https://doi.org/10.1101/2022.10.12.511898; https://doi.org/10.1101/2022.10.12.511898

Gene markers (3):
AC011288.2, LINC02263, LINC02306

Cell type: Misc_404, allen brain
Located in: cerebral cortex
